Atrial Septal Defects
Homo sapiens, DisGeNET, curated associations

UMLS: C0018817
Class: Congenital Abnormality

Associated genes (5):
- PQBP1 (polyglutamine binding protein 1): score 0.40; CTD; 1 papers
- MYH6 (myosin heavy chain 6): score 0.37; CTD; 1 papers
- TRIP12 (thyroid hormone receptor interactor 12): score 0.30; GENOMICS_ENGLAND; 1 papers
- MYT1L (myelin transcription factor 1 like): score 0.30; GENOMICS_ENGLAND; 1 papers
- GABRQ (gamma-aminobutyric acid type A receptor subunit theta): score 0.30; GENOMICS_ENGLAND; 1 papers
